microRNA set: Ubap2
Species: Mus musculus
Database: miEAA, miRTarBase mature

microRNAs (3):
mmu-let-7b-5p, mmu-miR-2136, mmu-miR-741-3p
